Cell type: Vascular smooth muscle cell(VSMC), Brain
Species: Homo sapiens
Database: CellMarker 2.0
Cell Ontology: CL:0000359
Papers: Single-Cell Analyses Identify Brain Mural Cells Expressing CD19 as Potential Off-Tumor Targets for CAR-T Immunotherapies. Cell 2020 (PMID 32961131) | The landscape of human tissue and cell type specific expression and co-regulation of senescence genes. Molecular neurodegeneration 2022 (PMID 35000600)
Tissue: Brain
Condition: normal

Marker genes (4):
- CEBPB (CCAAT enhancer binding protein beta): experiment (PMID 35000600)
- IGFBP5 (insulin like growth factor binding protein 5): experiment (PMID 35000600)
- ACTA2 (actin alpha 2, smooth muscle): experiment (PMID 32961131)
- CDKN1A (cyclin dependent kinase inhibitor 1A): experiment (PMID 35000600)
